PMC7579713-JCMM-24-11691-s003.xlsx-Merge-UP
Homo sapiens, Enrichr library Rummagene signatures

Study: PMC7579713
Set type: gene sets mined from supplementary tables of open-access papers
Resource: https://rummagene.com/

Labelled up (134):
- PLAU (plasminogen activator, urokinase)
- TTK (TTK protein kinase)
- PLEKHA4 (pleckstrin homology domain containing A4)
- BUB1 (BUB1 mitotic checkpoint serine/threonine kinase)
- UNC93B1 (unc-93B1 regulator of TLR signaling)
- STEAP3 (STEAP3 metalloreductase)
- KIFC1 (kinesin family member C1)
- LAIR2 (leukocyte associated immunoglobulin like receptor 2)
- SPOCD1 (SPOC domain containing 1)
- CDC25A (cell division cycle 25A)
- SMC4 (structural maintenance of chromosomes 4)
- S1PR3 (sphingosine-1-phosphate receptor 3)
- KIF4B (kinesin family member 4B)
- KLHDC8A (kelch domain containing 8A)
- MELK (maternal embryonic leucine zipper kinase)
- MMP14 (matrix metallopeptidase 14)
- TPX2 (TPX2 microtubule nucleation factor)
- MGP (matrix Gla protein)
- SLC4A2 (solute carrier family 4 member 2)
- PLEKHG2 (pleckstrin homology and RhoGEF domain containing G2)
- IQGAP2 (IQ motif containing GTPase activating protein 2)
- GBP3 (guanylate binding protein 3)
- DTL (denticleless E3 ubiquitin protein ligase adapter)
- ODF2 (outer dense fiber of sperm tails 2)
- RAD51AP1 (RAD51 associated protein 1)
- CD44 (CD44 molecule (IN blood group))
- CKS2 (CDC28 protein kinase regulatory subunit 2)
- PABPC1L (poly(A) binding protein cytoplasmic 1 like)
- CD300A (CD300a molecule)
- LAIR1 (leukocyte associated immunoglobulin like receptor 1)
- CENPK (centromere protein K)
- NAMPT (nicotinamide phosphoribosyltransferase)
- FOXD1 (forkhead box D1)
- FOXM1 (forkhead box M1)
- EMILIN1 (elastin microfibril interfacer 1)
- TNFRSF19 (TNF receptor superfamily member 19)
- SERPINE1 (serpin family E member 1)
- LAMC1 (laminin subunit gamma 1)
- TACC3 (transforming acidic coiled-coil containing protein 3)
- SERPINA3 (serpin family A member 3)
- AQP1 (aquaporin 1 (Colton blood group))
- TENT5A (terminal nucleotidyltransferase 5A)
- TLR2 (toll like receptor 2)
- GBP1 (guanylate binding protein 1)
- NCAPH (non-SMC condensin I complex subunit H)
- BARD1 (BRCA1 associated RING domain 1)
- CENPF (centromere protein F)
- GAS1 (growth arrest specific 1)
- POLH (DNA polymerase eta)
- SCIN (scinderin)
- BUB1B (BUB1 mitotic checkpoint serine/threonine kinase B)
- PIMREG (PICALM interacting mitotic regulator)
- MCM5 (minichromosome maintenance complex component 5)
- SERPINH1 (serpin family H member 1)
- MS4A6A (membrane spanning 4-domains A6A)
- CALD1 (caldesmon 1)
- EZH2 (enhancer of zeste 2 polycomb repressive complex 2 subunit)
- SBNO2 (strawberry notch homolog 2)
- AEBP1 (AE binding protein 1)
- GNG12 (G protein subunit gamma 12)
- FCGBP (Fc gamma binding protein)
- CD276 (CD276 molecule)
- FN1 (fibronectin 1)
- KIAA0040 (KIAA0040)
- TNC (tenascin C)
- RRBP1 (ribosome binding protein 1)
- CP (ceruloplasmin)
- FBXO5 (F-box protein 5)
- ANXA2P2 (annexin A2 pseudogene 2)
- KIF4A (kinesin family member 4A)
- RRM2 (ribonucleotide reductase regulatory subunit M2)
- CTSC (cathepsin C)
- EMP1 (epithelial membrane protein 1)
- NIBAN1 (niban apoptosis regulator 1)
- CASP1 (caspase 1)
- CFI (complement factor I)
- ANXA1 (annexin A1)
- MS4A6E (membrane spanning 4-domains A6E)
- CDCA7L (cell division cycle associated 7 like)
- RGS1 (regulator of G protein signaling 1)
- SRPX2 (sushi repeat containing protein X-linked 2)
- CENPM (centromere protein M)
- TFPI (tissue factor pathway inhibitor)
- SPC24 (SPC24 component of NDC80 kinetochore complex)
- CEBPD (CCAAT enhancer binding protein delta)
- HMMR (hyaluronan mediated motility receptor)
- NCAPG (non-SMC condensin I complex subunit G)
- MAP3K6 (mitogen-activated protein kinase kinase kinase 6)
- CDCA8 (cell division cycle associated 8)
- PTX3 (pentraxin 3)
- LMNB1 (lamin B1)
- KIF20A (kinesin family member 20A)
- CD151 (CD151 molecule (Raph blood group))
- FAM20C (FAM20C golgi associated secretory pathway kinase)
- PCLAF (PCNA clamp associated factor)
- PDPN (podoplanin)
- CHEK1 (checkpoint kinase 1)
- VIM (vimentin)
- PLP2 (proteolipid protein 2)
- HAUS8 (HAUS augmin like complex subunit 8)
- FANCI (FA complementation group I)
- GTSE1 (G2 and S-phase expressed 1)
- AURKA (aurora kinase A)
- CDCA3 (cell division cycle associated 3)
- CD163 (CD163 molecule)
- CEP55 (centrosomal protein 55)
- MUC1 (mucin 1, cell surface associated)
- MDK (midkine)
- GBP2 (guanylate binding protein 2)
- NUSAP1 (nucleolar and spindle associated protein 1)
- HSPG2 (heparan sulfate proteoglycan 2)
- NRP1 (neuropilin 1)
- NUF2 (NUF2 component of NDC80 kinetochore complex)
- PBK (PDZ binding kinase)
- RNASE6 (ribonuclease A family member 6)
- CDC45 (cell division cycle 45)
- FLNA (filamin A)
- TEAD2 (TEA domain transcription factor 2)
- BIRC5 (baculoviral IAP repeat containing 5)
- CKAP2L (cytoskeleton associated protein 2L)
- SP100 (SP100 nuclear body protein)
- PSMB8 (proteasome 20S subunit beta 8)
- HJURP (Holliday junction recognition protein)
- WEE1 (WEE1 G2 checkpoint kinase)
- ANXA2 (annexin A2)
- PPIC (peptidylprolyl isomerase C)
- DNALI1 (dynein axonemal light intermediate chain 1)
- NEXN (nexilin F-actin binding protein)
- CDC20 (cell division cycle 20)
- GINS2 (GINS complex subunit 2)
- ELN (elastin)
- SLAMF8 (SLAM family member 8)
- GLIS3 (GLIS family zinc finger 3)
- NDC80 (NDC80 kinetochore complex component)
